MSpaaaaa
Caenorhabditis elegans, Alliance of Genome Resources curated wild-type expression

embryonic cell

Identifier: WBbt:0006363
Parent terms: is a embryonic cell

Genes expressed here (2):
- elt-6 (Transcription factor elt-6): (Nematoda Life Stage, in situ reporter) PMID:11532911
- egl-18 (Putative transcription factor egl-18): (Nematoda Life Stage, in situ reporter) PMID:11532911
